# Simple Endometrial Hyperplasia

Organism: Homo sapiens
Source: DisGeNET, all sources
Class: Disease or Syndrome

Score 0.3 or more (5):
CDKN1C CSRP1 DDX1 CELSR2 PTEN

Score below 0.1, mostly text-mined (3):
BCL2, EFNB2, EPHB4

UMLS: C0456483
